Organism: Homo sapiens
Source: Harmonizome dataset DISEASES Experimental Gene-Disease Association Evidence Scores 2025
Set type: disease
Association: gene-disease associations by integrating evidence from experimental studies
Measurement: genetic association by data aggregation from genome-wide association and other genetic association studies

Genes (34):
FAM167A BLK RAB4B EGLN2 MIA NUMBL SNRPA COQ8B ITPKC LTBP4 HSPA6 FCGR2A FCGR3A CYP2A6 CD40 NCOA5 SLC12A5 CDH22 PRIMPOL CENPU ACSL1 CASP3 FRMD1 KIF25 AFDN
HLA-DQB2 HLA-DQA2 HLA-DOB TAP2 TAP1 PSMB8 PSMB9 MMP9 PLXNA2

Set: Lymphadenitis
